# Sezary syndrome

Organism: Homo sapiens
Source: Enrichr library Rare Diseases AutoRIF ARCHS4 Predictions
Set type: genes associated with a disease
Resource: https://amp.pharm.mssm.edu/geneshot/

Genes (200):
ACAP1, ADAM8, ADCY7, ADGRE2, ADGRE5, ADORA2A, AKNA, AOAH, APBB1IP, APOBR, ARAP1, ARHGAP25, ARHGAP27, ARHGAP30, ARHGAP4, ARHGAP45, ARHGAP9, ARHGEF1, ARID5A, ARPC1B, ARRB2, BCL3, CARD11, CARMIL2, CCDC88B,
CCR5, CD37, CD3E, CD4, CD48, CD53, CDC42SE1, CORO1A, CORO7, CSF2RB, CSK, CTSS, CYBA, CYTH1, CYTH4, CYTIP, DEF6, DENND1C, DHX58, DOCK2, DOCK8, DOK3, DPEP2, EFHD2, EHD1,
ELF4, ETS1, EVI2B, FERMT3, FGD3, FGR, FMNL1, FNBP1, GBP2, GMIP, GNAI2, GPR132, GPSM3, GRK2, GRK6, HCK, HCLS1, HLA-A, HLA-B, HLA-C, HLA-DRB1, HLA-E, ICAM3, IKZF1, IL10RA,
IL16, IL17RA, IL4R, INPP5D, IRF1, IRF5, IRF9, ISG20, ITGAL, ITGAX, JAK3, KLF13, LAPTM5, LCP1, LCP2, LGALS9, LILRB1, LILRB2, LILRB3, LIMD2, LITAF, LPXN, LRCH4, LSP1, LYN,
MAN2B1, MAP4K1, MGAT1, MOB3A, MX2, MYD88, MYO1F, MYO1G, MYO9B, NBEAL2, NCF1, NCF1B, NCF1C, NCF2, NCF4, NCKAP1L, NFKB1, NFKB2, NINJ1, NLRC5, NOD2, OAS2, OSCAR, P2RY8, PARP10,
PARVG, PIK3AP1, PIK3CD, PIK3R5, PILRA, PLCB2, PLEKHO1, PLEKHO2, PPM1M, PPP1R18, PRKCD, PRKCH, PSD4, PSTPIP1, PTAFR, PTK2B, PTPN6, PTPRC, RAC2, RAPGEF1, RASAL3, RASGRP2, RASSF5, RELB, RGS14,
RHOG, RIN3, RNF166, RNF19B, RPS6KA1, RUNX3, SASH3, SBNO2, SECTM1, SELPLG, SH3BP1, SHKBP1, SIGLEC9, SIPA1, SLC15A3, SMAP2, SP110, SPI1, STAT5A, STAT6, STK10, STX11, STXBP2, SUN2, TAGAP,
TAP1, TBC1D10C, TCIRG1, TFEB, TGFB1, THEMIS2, TMC6, TMC8, TNFAIP8, TNFRSF14, TNFRSF1B, TNIP1, TRAF1, TRAF3IP3, TRIM22, TYK2, TYMP, UNC13D, UNC93B1, VASP, VAV1, VSIR, WAS, WIPF1, ZAP70
